malic enzyme activity
Sus scrofa, Gene Ontology annotations

Catalysis of the oxidative decarboxylation of malate with the concomitant production of pyruvate.

Identifier: GO:0004470
Parent terms: is a malate dehydrogenase activity
Child terms with annotated genes: malate dehydrogenase (decarboxylating) (NAD+) activity (1); malate dehydrogenase (decarboxylating) (NADP+) activity (2)
Aspect: molecular function
Evidence codes: IEA electronic annotation; ISS sequence or structural similarity

Genes annotated directly (3):
- ME3 (malic enzyme 3): enables, IEA
- ME2 (malic enzyme 2): enables, IEA
- ME1 (malic enzyme 1): enables, IEA; ISS
